GO term: recombinational repair
Species: Nakaseomyces glabratus CBS 138
Database: Gene Ontology annotations
Description: A DNA repair process that involves the exchange, reciprocal or nonreciprocal, of genetic material between the broken DNA molecule and a homologous DNA region.
Identifier: GO:0000725
Parent terms: is a DNA repair; is a DNA recombination
Child terms with annotated genes: double-strand break repair via homologous recombination (12); recombinational interstrand cross-link repair (2)
Aspect: biological process
Evidence codes: IEA electronic annotation

Genes annotated directly (1):
- CAGL0L03454g: acts upstream of or within, IEA

Further genes annotated to more specific terms (12):
- CAGL0A03256g
- CAGL0F01155g
- CAGL0I05544g
- CAGL0J01980g
- CAGL0J06424g
- CAGL0J09526g
- CAGL0K06941g
- CAGL0M01958g
- CAGL0M03267g
- CAGL0M10373g
- CAGL0M11220g
- DMC1 (recombinase DMC1)
